# manganese ion transmembrane transport

Organism: Saccharomyces cerevisiae S288C
Source: Gene Ontology annotations
Aspect: biological process
Evidence codes: IBA biological aspect of ancestor; IDA direct assay; IEA electronic annotation

A process in which a manganese ion is transported from one side of a membrane to the other by means of some agent such as a transporter or pore.

Genes annotated directly (1):
- GDT1 (putative ribosome biosynthesis protein GDT1): involved in, IDA PMID:29632074; IBA

Genes annotated directly: involved in, IEA (7):
ATX2, CCC1, PHO84, PMR1, SMF1, SMF2, SMF3

Identifier: GO:0071421
Synonyms: manganese ion membrane transport; transmembrane manganese transport
Parent terms: is a manganese ion transport; is a monoatomic cation transmembrane transport
